# CXCL11

Organism: Homo sapiens
Source: Harmonizome dataset Pathway Commons Protein-Protein Interactions
Set type: interacting protein
Association: protein-protein associations from low-throughput or high-throughput protein-protein interaction data
Measurement: association by data aggregation

chemokine (C-X-C motif) ligand 11. Chemokines are a group of small (approximately 8 to 14 kD), mostly basic, structurally related molecules that regulate cell trafficking of various types of leukocytes through interactions with a subset of 7-transmembrane, G protein-coupled receptors. Chemokines also play fundamental roles in the development, homeostasis, and function of the immune system, and they have effects on cells of the central nervous system as well as on endothelial cells involved in angiogenesis or angiostasis. Chemokines are divided into 2 major subfamilies, CXC and CC. This antimicrobial gene is a CXC member of the chemokine superfamily. Its encoded protein induces a chemotactic response in activated T-cells and is the dominant ligand for CXC receptor-3. The gene encoding this protein contains 4 exons and at least three polyadenylation signals which might reflect cell-specific regulation of expression. IFN-gamma is a potent inducer of transcription of this gene. Two transcript variants encoding different isoforms have been found for this gene. [provided by RefSeq, Oct 2014] (NCBI Entrez Gene Database, 6373)

Genes (28):
- CALM1 (calmodulin 1)
- DPP4 (dipeptidyl peptidase 4)
- CAMK2A (calcium/calmodulin dependent protein kinase II alpha)
- PRKCD (protein kinase C delta)
- ARRB1 (arrestin beta 1)
- ARRB2 (arrestin beta 2)
- LRRK2 (leucine rich repeat kinase 2)
- PRKCB (protein kinase C beta)
- NOS3 (nitric oxide synthase 3)
- RASGRP2 (RAS guanyl releasing protein 2)
- MAP2K6 (mitogen-activated protein kinase kinase 6)
- CCR3 (C-C motif chemokine receptor 3)
- MAPK3 (mitogen-activated protein kinase 3)
- PTK2B (protein tyrosine kinase 2 beta)
- MAP2K3 (mitogen-activated protein kinase kinase 3)
- PPP3CB (protein phosphatase 3 catalytic subunit beta)
- PRKCG (protein kinase C gamma)
- PRKCA (protein kinase C alpha)
- FKBP1A (FKBP prolyl isomerase 1A)
- CSNK1A1 (casein kinase 1 alpha 1)
- PTK2 (protein tyrosine kinase 2)
- NFATC3 (nuclear factor of activated T cells 3)
- DNM1 (dynamin 1)
- MAPK1 (mitogen-activated protein kinase 1)
- NFATC2 (nuclear factor of activated T cells 2)
- DPP8 (dipeptidyl peptidase 8)
- SPHK1 (sphingosine kinase 1)
- CXCR3 (C-X-C motif chemokine receptor 3)

Link: http://www.ncbi.nlm.nih.gov/gene/6373
